Regulator: PHF8 (PHD finger protein 8)
Species: Homo sapiens
Database: RegNetwork

Targets (1):
- CDC20 (cell division cycle 20)
